Organism: Bos taurus
Source: Gene Ontology annotations
Aspect: biological process
Evidence codes: IEA electronic annotation

Genes annotated directly (1):
- APOE (apolipoprotein E): involved in, IEA

Further genes annotated to more specific terms (4):
- HMGCR (3-hydroxy-3-methylglutaryl-CoA reductase)
- LRPAP1 (LDL receptor related protein associated protein 1)
- SREBF2 (sterol regulatory element binding transcription factor 2)
- TREM2 (triggering receptor expressed on myeloid cells 2)

GO term: regulation of amyloid-beta clearance
Any process that modulates the frequency, rate or extent of amyloid-beta clearance.
Identifier: GO:1900221
Synonyms: regulation of beta-amyloid clearance
Parent terms: is a regulation of multicellular organismal process
Regulates: regulates amyloid-beta clearance
Child terms with annotated genes: negative regulation of amyloid-beta clearance (3); positive regulation of amyloid-beta clearance (2)
